Organism: Macaca mulatta
Source: Gene Ontology annotations
Aspect: biological process
Evidence codes: IBA biological aspect of ancestor; IEA electronic annotation

Genes annotated directly (5):
- CD38 (CD38 molecule): involved in, IBA; IEA
- GPR183 (G protein-coupled receptor 183): involved in, IBA; IEA
- SASH3 (SAM and SH3 domain containing 3): involved in, IBA
- TNFRSF13C (TNF receptor superfamily member 13C): involved in, IBA
- TNFSF13B (TNF superfamily member 13b): involved in, IBA; IEA

Genes annotated directly: involved in, IEA (14):
BCL2, CD320, CD74, CD81, COMMD3, EPHB2, FCRL3, IRS2, NCKAP1L, NFATC2, PTPRC, TFRC, TLR9, VAV3

GO term: positive regulation of B cell proliferation
Any process that activates or increases the rate or extent of B cell proliferation.
Identifier: GO:0030890
Synonyms: positive regulation of B lymphocyte proliferation; positive regulation of B-cell proliferation; positive regulation of B-lymphocyte proliferation; up regulation of B cell proliferation; up-regulation of B cell proliferation; upregulation of B cell proliferation
Parent terms: is a regulation of B cell proliferation; is a positive regulation of lymphocyte proliferation; is a positive regulation of B cell activation
Regulates: positively regulates B cell proliferation
